Organism: Macaca mulatta
Source: Gene Ontology annotations
Aspect: cellular component
Evidence codes: IBA biological aspect of ancestor; IEA electronic annotation

Genes annotated directly (2):
- EFCAB10 (EF-hand calcium binding domain 10): part of, IBA
- DYDC1 (DPY30 domain containing 1): part of, IBA

Genes annotated directly: part of, IEA (10):
RSPH6A, RSPH4A, RSPH14, RSPH1, DNAJB13, ROPN1L, RSPH9, IQUB, CFAP119, NME5

GO term: radial spoke
Protein complex that links the outer microtubule doublet of a 9+2 type ciliary or flagellar axoneme with the sheath that surrounds the central pair of microtubules. Composed of a stalk that attaches to each doublet microtubule and a globular structure (spoke head) that projects toward the central pair of microtubules.
Identifier: GO:0001534
Parent terms: is a protein-containing complex; part of axoneme
Child terms with annotated genes: radial spoke head (3); radial spoke 1 (2); radial spoke 3 (2)
